Organism: Rattus norvegicus
Source: Rat Genome Database disease ontology annotations
Further genes annotated only to more specific terms: 5814
Evidence codes: ISO sequence orthology

Genes annotated directly (1):
- Trpv1 (transient receptor potential cation channel, subfamily V, member 1): ISO from CTD PMID:19566590

Disease: esophageal disease
A gastrointestinal system disease that is located in the esophagus.
Identifier: DOID:6050
Synonyms: esophageal diseases
Parent terms: is a gastrointestinal system disease
Child terms with annotated genes: esophageal atresia (58); esophageal varix (4); esophagitis (43); Esophageal Neoplasms (5574); Deglutition Disorders (323); Esophageal Stenosis (5); Esophageal Fistula (47); dyskinesia of esophagus (191); Barrett's esophagus (40)
